nuclear retinoid X receptor binding
Xenopus tropicalis, Gene Ontology annotations

Binding to a nuclear retinoid X receptor.

Identifier: GO:0046965
Synonyms: RXR binding
Parent terms: is a nuclear retinoic acid receptor binding
Aspect: molecular function
Evidence codes: IBA biological aspect of ancestor; ISS sequence or structural similarity

Genes annotated directly (2):
- birc5 (baculoviral IAP repeat containing 5): enables, ISS
- nrip1 (nuclear receptor interacting protein 1): enables, IBA
